microRNA set: regulation of macrophage activation
Species: Homo sapiens
Database: miEAA, miRPathDB GO Biological process mature

microRNAs (4):
hsa-miR-146a-5p hsa-miR-223-3p hsa-miR-451a hsa-miR-487b-3p
